# mushroom body alpha lobe core layer

Organism: Drosophila melanogaster
Source: Alliance of Genome Resources curated wild-type expression

Inner-most layer of the mushroom body alpha lobe.

Genes expressed here (3):
- ey (eyeless): (adult stage, in situ reporter) PMID:18395827
- Mef2 (Myocyte enhancer factor 2): (adult stage, in situ reporter) PMID:19140035
- Tab2 (TAK1-associated binding protein 2): (adult stage, in situ reporter) PMID:19140035; (adult stage, in situ reporter) PMID:18395827

Identifier: FBbt:00100258
Synonyms: alpha-c; alphac; mushroom body alpha lobe core stratum
Parent terms: is a mushroom body alpha lobe layer
